Gene set: Myasthenia Gravis, Ocular
Species: Homo sapiens
Database: Enrichr library DisGeNET
Set type: genes associated with a disease
Resource: https://www.disgenet.org

Genes (11):
- BW61
- CFB (complement factor B)
- FAS (Fas cell surface death receptor)
- HLA-A (major histocompatibility complex, class I, A)
- HLA-B (major histocompatibility complex, class I, B)
- HLA-DPB1 (major histocompatibility complex, class II, DP beta 1)
- HLA-DQA1 (major histocompatibility complex, class II, DQ alpha 1)
- HLA-DRB1 (major histocompatibility complex, class II, DR beta 1)
- MUSK (muscle associated receptor tyrosine kinase)
- POMC (proopiomelanocortin)
- TNF (tumor necrosis factor)
